fucosidosis
Homo sapiens, Harmonizome dataset DISEASES Text-mining Gene-Disease Association Evidence Scores

OMIM mapping confirmed by DO. [SN]. (Human Disease Ontology, DOID_14500)

Set type: disease
Association: gene-disease associations from automated text-mining of biomedical literature
Measurement: association by text-mining

Genes (33):
FUCA1 FUCA2 HEXA OPALIN NAGA AGA ENGASE GAA GBE1 MFSD8 NAGLU MAL M6PR GCNT4 SLC17A5 CLN3 CHIT1 P4HTM GCNT1 CLN5 POLL GCNT2 GLB1 MGAT4C CASP6
IDUA IGF2R PLP1 LGALS7 MAG PPT1 LGALS1 FUT4
